Activated macrophage, Skin, Melanoma
Homo sapiens, CellMarker 2.0

Papers: Multimodel preclinical platform predicts clinical response of melanoma to immunotherapy. Nature medicine 2020 (PMID 32284588)
Tissue: Skin
Condition: Melanoma

Marker genes (1):
- MRC1 (mannose receptor C-type 1): reported as CD206; experiment (PMID 32284588)
